Organism: Rattus norvegicus
Source: miEAA, GO Annotations indirect mature

microRNAs (1):
rno-miR-1-3p

microRNA set: cell communication by electrical coupling involved in cardiac conduction (GO:0086064)
